basal plate of p3
Mus musculus (genes given as human orthologs), Harmonizome dataset Allen Brain Atlas Adult Mouse Brain Tissue Gene Expression Profiles

Set type: tissue
Association: gene-tissue associations by differential expression of gene across tissues
Measurement: gene expression by in situ hybridization

High expression (47):
- CFTR (CF transmembrane conductance regulator)
- KRT31 (keratin 31)
- TIPRL (TOR signaling pathway regulator)
- PITX2 (paired like homeodomain 2)
- PCDHB3 (protocadherin beta 3)
- CABYR (calcium binding tyrosine phosphorylation regulated)
- TMPRSS3 (transmembrane serine protease 3)
- KRT16 (keratin 16)
- LIX1 (limb and CNS expressed 1)
- RGR (retinal G protein coupled receptor)
- NTSR1 (neurotensin receptor 1)
- NUP155 (nucleoporin 155)
- IQCK (IQ motif containing K)
- IL9R (interleukin 9 receptor)
- GUCY2C (guanylate cyclase 2C)
- EFCAB5 (EF-hand calcium binding domain 5)
- KLHL1 (kelch like family member 1)
- VASH2 (vasohibin 2)
- SLC6A3 (solute carrier family 6 member 3)
- RABGAP1L (RAB GTPase activating protein 1 like)
- OR4K1 (olfactory receptor family 4 subfamily K member 1)
- MAP3K21 (mitogen-activated protein kinase kinase kinase 21)
- CASQ1 (calsequestrin 1)
- ISL2 (ISL LIM homeobox 2)
- ACTL9 (actin like 9)
- PLA2R1 (phospholipase A2 receptor 1)
- ITGB6 (integrin subunit beta 6)
- CFAP251 (cilia and flagella associated protein 251)
- EHF (ETS homologous factor)
- VWDE (von Willebrand factor D and EGF domains)
- CHRNB3 (cholinergic receptor nicotinic beta 3 subunit)
- ALDH1A1 (aldehyde dehydrogenase 1 family member A1)
- SNAI3 (snail family transcriptional repressor 3)
- JAG1 (jagged canonical Notch ligand 1)
- C2CD3 (C2 domain containing 3 centriole elongation regulator)
- ICAM4 (intercellular adhesion molecule 4 (Landsteiner-Wiener blood group))
- LCN8 (lipocalin 8)
- GK (glycerol kinase)
- NOX4 (NADPH oxidase 4)
- HSF5 (heat shock transcription factor 5)
- SEMA4B (semaphorin 4B)
- HABP2 (hyaluronan binding protein 2)
- BLM (BLM RecQ like helicase)
- UMPS (uridine monophosphate synthetase)
- KCND3 (potassium voltage-gated channel subfamily D member 3)
- LYZL4 (lysozyme like 4)
- DDC (dopa decarboxylase)

Low expression (126):
SYCP3, RNF7, MAGEB5, C4orf17, OMD, SLC35E4, TMEM190, C8G, IRF4, REG3A, LCN6, SGO1, TGM6, AOC3, CA1, CIB1, ARL5B, STK17B, PLPP5, UMODL1, AWAT1, SLC12A1, ELAPOR2, LOC100505767, MIA2,
ABCG8, PLAC8L1, NFAM1, SHC4, SLC13A2, ORMDL2, STPG3, ADTRP, ERICH6, ABCA13, PARD3B, IL5RA, ETFBKMT, TTC9B, SLURP1, GTF2A1, SUN3, TMEM160, PRSS33, CEACAM1, SOCS3, TTLL4, RASEF, ZNF800, CACTIN,
GRAMD2A, TNFAIP8, QRICH1, GRAP, AMBP, MSH5, TMEM52, VPS13C, SLC5A7, FSIP1, C1orf115, MRO, TRPV2, SLC2A10, EPGN, KCP, C20orf173, SMARCA4, RNF207, ZNF341, NPB, ALPK2, OR8D4, ARL11, ZNF226,
METTL4, POLH, C2orf81, RIN3, HYAL4, DTL, SPACA9, CD207, PCDHA13, CDK6, ACYP1, PDIA2, GMPPB, GML, ZNF606, H1-3, OR4K5, PGAP3, PCLAF, SLX4IP, TRMT1L, BCL2A1, RWDD3, ZIC3, MYBPC1,
EHD2, LAPTM4B, CCDC39, COBLL1, RNF19B, SLC13A1, GP9, MXD1, RMDN3, MROH9, KRT6B, SPATA22, KDM5C, COL27A1, ANGPTL4, PRADC1, NPEPL1, TMEM74, KLRB1, KLF11, TBL1X, FAM229B, APOL2, NOTUM, TFAP2B,
CCDC169-SOHLH2
